# TG(18:2(9Z,12Z)/20:5(5Z,8Z,11Z,14Z,17Z)/20:4(8Z,11Z,14Z,17Z))

Organism: Homo sapiens
Source: Harmonizome dataset HMDB Metabolites of Enzymes
Set type: metabolite
Association: protein-metabolite associations by manual literature curation
Measurement: association by literature curation

Genes (34):
- APOA1 (apolipoprotein A1)
- APOA4 (apolipoprotein A4)
- APOA5 (apolipoprotein A5)
- APOB (apolipoprotein B)
- APOC3 (apolipoprotein C3)
- APOE (apolipoprotein E)
- CD36 (CD36 molecule (CD36 blood group))
- CEL (carboxyl ester lipase)
- CES1 (carboxylesterase 1)
- CETP (cholesteryl ester transfer protein)
- CPT1A (carnitine palmitoyltransferase 1A)
- CPT1B (carnitine palmitoyltransferase 1B)
- CPT2 (carnitine palmitoyltransferase 2)
- DGAT1 (diacylglycerol O-acyltransferase 1)
- DGAT2 (diacylglycerol O-acyltransferase 2)
- LIPA (lipase A, lysosomal acid type)
- LIPC (lipase C, hepatic type)
- LIPE (lipase E, hormone sensitive type)
- LIPF (lipase F, gastric type)
- LIPG (lipase G, endothelial type)
- LPL (lipoprotein lipase)
- MGLL (monoglyceride lipase)
- MOGAT1 (monoacylglycerol O-acyltransferase 1)
- MOGAT2 (monoacylglycerol O-acyltransferase 2)
- MOGAT3 (monoacylglycerol O-acyltransferase 3)
- MTTP (microsomal triglyceride transfer protein)
- P4HB (prolyl 4-hydroxylase subunit beta)
- PLB1 (phospholipase B1)
- PNLIP (pancreatic lipase)
- PNLIPRP1 (pancreatic lipase related protein 1)
- PNLIPRP2 (pancreatic lipase related protein 2 (gene/pseudogene))
- PNPLA3 (patatin like domain 3, 1-acylglycerol-3-phosphate O-acyltransferase)
- PNPLA4 (patatin like domain 4, phospholipase and triacylglycerol lipase)
- SLC27A1 (solute carrier family 27 member 1)

Link: http://www.hmdb.ca/metabolites/HMDB52796
